vestibular schwannomatosis
Rattus norvegicus, Alliance of Genome Resources disease annotations

A schwannomatosis characterized by bilateral vestibular schwannomas or a combination of unilateral vestibular schwannomas, non-vestibular schwannomas, meningiomas, ependymomas, and specific eye abnormalities that has material basis in heterozygous mutation in the NF2 gene on chromosome 22q12.2. Eye abnormalities include juvenile subcapsular or cortical cataract, epiretinal membrane in a person less than 40 years old, and retinal hamartoma. This disease has been revised by international consensus. It was previously referred to as neurofibromatosis 2.

Identifier: DOID:0111252
Synonyms: ACN; acoustic neurofibromatosis; BANF; Bilateral Acoustic Neurinoma; bilateral acoustic neurinomas; bilateral acoustic neurofibromatoses
Parent terms: is a acoustic neuroma; is a schwannomatosis
Evidence codes: IEA electronic annotation

Associated genes (3):
- Vegfa (vascular endothelial growth factor A): implicated via orthology, IEA based on VEGFA (Hsa)
- Nf2 (NF2, moesin-ezrin-radixin like (MERLIN) tumor suppressor): implicated via orthology, IEA based on NF2 (Hsa), Nf2 (Mmu)
- Smarcb1 (SWI/SNF related BAF chromatin remodeling complex subunit B1): implicated via orthology, IEA based on SMARCB1 (Hsa)
